microRNA set: isopentenyl diphosphate biosynthetic process, mevalonate pathway (GO:0019287)
Species: Homo sapiens
Database: miEAA, GO Annotations indirect mature

microRNAs (34):
hsa-miR-128-2-5p hsa-miR-766-3p hsa-miR-4776-3p hsa-miR-4757-5p hsa-miR-4676-3p hsa-miR-3692-3p hsa-miR-6762-5p hsa-miR-4659b-5p hsa-miR-6744-3p hsa-miR-514b-3p hsa-miR-892c-3p hsa-miR-4659a-5p hsa-miR-514a-3p hsa-miR-627-3p hsa-miR-3925-3p hsa-miR-5787 hsa-miR-2355-5p hsa-miR-6845-5p hsa-miR-642b-3p hsa-miR-452-5p hsa-miR-4505 hsa-miR-5590-5p hsa-miR-4731-5p hsa-miR-1227-5p hsa-miR-26b-5p
hsa-miR-642a-3p hsa-miR-124-3p hsa-miR-4530 hsa-miR-1267 hsa-miR-8063 hsa-miR-3938 hsa-miR-338-3p hsa-miR-128-1-5p hsa-miR-4519
